# TTBK2

Organism: Homo sapiens
Source: Harmonizome dataset Kinase Library Serine Threonine Kinome Atlas
Set type: kinase
Association: substrate-kinase associations from high-thorughput phosphoproteomics data
Measurement: protein phosphorylation by PSPA

tau tubulin kinase 2. This gene encodes a serine-threonine kinase that putatively phosphorylates tau and tubulin proteins. Mutations in this gene cause spinocerebellar ataxia type 11 (SCA11); a neurodegenerative disease characterized by progressive ataxia and atrophy of the cerebellum and brainstem. [provided by RefSeq, Aug 2009] (NCBI Entrez Gene Database, 146057)

Genes (100):
- CTNNB1 (catenin beta 1)
- STK17B (serine/threonine kinase 17b)
- ATG2A (autophagy related 2A)
- EIF2D (eukaryotic translation initiation factor 2D)
- TANC1 (tetratricopeptide repeat, ankyrin repeat and coiled-coil containing 1)
- AHNAK (AHNAK nucleoprotein)
- CLTC (clathrin heavy chain)
- RPS11 (ribosomal protein S11)
- PTPRB (protein tyrosine phosphatase receptor type B)
- PAK2 (p21 (RAC1) activated kinase 2)
- HSP90AB1 (heat shock protein 90 alpha family class B member 1)
- RNF214 (ring finger protein 214)
- SLC6A4 (solute carrier family 6 member 4)
- MTDH (metadherin)
- ACIN1 (apoptotic chromatin condensation inducer 1)
- TTN (titin)
- LUC7L2 (LUC7 like 2, pre-mRNA splicing factor)
- MCM9 (minichromosome maintenance 9 homologous recombination repair factor)
- SART1 (spliceosome associated factor 1, recruiter of U4/U6.U5 tri-snRNP)
- CASP3 (caspase 3)
- SMARCD3 (SWI/SNF related BAF chromatin remodeling complex subunit D3)
- SON (SON DNA and RNA binding protein)
- ZNF668 (zinc finger protein 668)
- PALM2AKAP2 (PALM2 and AKAP2 fusion)
- TVP23B (trans-golgi network vesicle protein 23 homolog B)
- SCYL1 (SCY1 like pseudokinase 1)
- GTF2I (general transcription factor IIi)
- AHNAK2 (AHNAK nucleoprotein 2)
- UBE4B (ubiquitination factor E4B)
- SEC62 (SEC62 preprotein translocation factor)
- NADK (NAD kinase)
- PRRC2C (proline rich coiled-coil 2C)
- ARVCF (ARVCF delta catenin family member)
- SUDS3 (SIN3A corepressor complex component SDS3)
- EIF4B (eukaryotic translation initiation factor 4B)
- CPS1 (carbamoyl-phosphate synthase 1)
- RPS9 (ribosomal protein S9)
- SEPHS1 (selenophosphate synthetase 1)
- HSP90AA1 (heat shock protein 90 alpha family class A member 1)
- TMEM9 (transmembrane protein 9)
- RUNX1 (RUNX family transcription factor 1)
- NHSL2 (NHS like 2)
- SELENON (selenoprotein N)
- EXPH5 (exophilin 5)
- IGF1R (insulin like growth factor 1 receptor)
- ARHGAP17 (Rho GTPase activating protein 17)
- FRMD4B (FERM domain containing 4B)
- MAPK7 (mitogen-activated protein kinase 7)
- TNIK (TRAF2 and NCK interacting kinase)
- BTBD9 (BTB domain containing 9)
- DLGAP1 (DLG associated protein 1)
- SYNE1 (spectrin repeat containing nuclear envelope protein 1)
- DNAJB12 (DnaJ heat shock protein family (Hsp40) member B12)
- STAB2 (stabilin 2)
- ZNHIT6 (zinc finger HIT-type containing 6)
- TAF2 (TATA-box binding protein associated factor 2)
- LSR (lipolysis stimulated lipoprotein receptor)
- FAM53C (family with sequence similarity 53 member C)
- PIN1 (peptidylprolyl cis/trans isomerase, NIMA-interacting 1)
- CDC42SE2 (CDC42 small effector 2)
- CELSR1 (cadherin EGF LAG seven-pass G-type receptor 1)
- RUBCN (rubicon autophagy regulator)
- AADAC (arylacetamide deacetylase)
- MAP2 (microtubule associated protein 2)
- SORBS1 (sorbin and SH3 domain containing 1)
- RSRC1 (arginine and serine rich coiled-coil 1)
- XRCC6 (X-ray repair cross complementing 6)
- ACACB (acetyl-CoA carboxylase beta)
- SRCIN1 (SRC kinase signaling inhibitor 1)
- SLK (STE20 like kinase)
- NADK2 (NAD kinase 2, mitochondrial)
- SCRIB (scribble planar cell polarity protein)
- FERMT3 (FERM domain containing kindlin 3)
- TICRR (TOPBP1 interacting checkpoint and replication regulator)
- CCNY (cyclin Y)
- TNS2 (tensin 2)
- VCP (valosin containing protein)
- ZFP36L1 (ZFP36 like 1 zinc finger CCCH-type)
- ZFP36L2 (ZFP36 like 2 zinc finger CCCH-type)
- LIMD1 (LIM domain containing 1)
- BRCA1 (BRCA1 DNA repair associated)
- MAGED2 (MAGE family member D2)
- TJP2 (tight junction protein 2)
- TJP1 (tight junction protein 1)
- SDF4 (stromal cell derived factor 4)
- IRS2 (insulin receptor substrate 2)
- BRPF3 (bromodomain and PHD finger containing 3)
- MYLK (myosin light chain kinase)
- SPTB (spectrin beta, erythrocytic)
- PARD3B (par-3 family cell polarity regulator beta)
- BPTF (bromodomain PHD finger transcription factor)
- KIF14 (kinesin family member 14)
- GIT2 (GIT ArfGAP 2)
- TCF3 (transcription factor 3)
- AMPD2 (adenosine monophosphate deaminase 2)
- CTTN (cortactin)
- MAST2 (microtubule associated serine/threonine kinase 2)
- SDAD1 (SDA1 domain containing 1)
- SSH2 (slingshot protein phosphatase 2)
- KCNMB4 (potassium calcium-activated channel subfamily M regulatory beta subunit 4)
